Organism: Nakaseomyces glabratus CBS 138
Source: Gene Ontology annotations
Aspect: biological process
Evidence codes: IEA electronic annotation

Genes annotated directly (2):
- CAGL0C04257g: acts upstream of or within, IEA
- ERG13 (hydroxymethylglutaryl-CoA synthase): acts upstream of or within, IEA

GO term: obsolete farnesyl diphosphate biosynthetic process, mevalonate pathway
OBSOLETE. The pathway that converts acetate, in the form of acetyl-CoA, to farnesyl diphosphate (FPP) through a series of mevalonate intermediates. Farnesyl diphosphate is an important substrate for other essential pathways, such as biosynthesis of sterols.
Identifier: GO:0010142
Synonyms: farnesyl diphosphate anabolism, mevalonate pathway; farnesyl diphosphate formation, mevalonate pathway; farnesyl diphosphate synthesis, mevalonate pathway; isoprenoid pathway
